cGMP-dependent protein kinase activity
Homo sapiens, Gene Ontology annotations

cGMP dependent catalysis of the reaction: ATP + a protein = ADP + a phosphoprotein.

Identifier: GO:0004692
Parent terms: is a cyclic nucleotide-dependent protein kinase activity
Aspect: molecular function
Evidence codes: IDA direct assay; IEA electronic annotation; IMP mutant phenotype; TAS traceable author statement

Genes annotated directly (2):
- PRKG2 (protein kinase cGMP-dependent 2): enables, IMP PMID:33106379; TAS PMID:8607838; TAS; IEA
- PRKG1 (protein kinase cGMP-dependent 1): enables, IDA PMID:21402151; TAS; IEA
